Disease: peroxisome biogenesis disorder 12A
Species: Xenopus tropicalis
Database: Alliance of Genome Resources disease annotations
Description: A Zellweger syndrome that has material basis in homozygous mutation in the PEX19 gene on chromosome 1q23.
Identifier: DOID:0080486
Synonyms: PBD12A; peroxisome biogenesis disorder 12A (Zellweger)
Parent terms: is a peroxisomal biogenesis disorder; is a Zellweger syndrome
Evidence codes: IEA electronic annotation

Associated genes (1):
- pex19 (peroxisomal biogenesis factor 19): implicated via orthology, IEA based on PEX19 (Hsa), Pex19 (Dme)
